B3GNT9 (Homo sapiens): relations recorded in curated interaction databases

B3GNT9 interacts with CFTR (IntAct/BioGRID) [PMID 17110338]; MDFI (IntAct/BioGRID) [PMID 19060904]; TGOLN2 (BioGRID) [PMID 35696571].